Drugs and their targets in the Therapeutic Target Database (DSigDB)
Organism: Homo sapiens

CHEMBL457084: inhibitor of CACNA1G, CACNA1I
3-methyl-3-phenylpyrrolidine-2,5-dione: blocker of CACNA1G, CACNA1I
KKHT-10618: inhibitor of CACNA1G, CACNA1I
PARAMETHADIONE: drug s of CACNA1G, CACNA1I; blocker of CACNA1G, CACNA1I
CHEMBL214951: inhibitor of CACNA1G, CACNA1I
PENFLURIDOL: blocker of CACNA1G, CACNA1I
KKHT-10318: inhibitor of CACNA1G, CACNA1I
CHEMBL394956: inhibitor of CACNA1G, CACNA1I, CACNA1B
CHEMBL425534: inhibitor of CACNA1G, CACNA1I, CACNA1H
CHEMBL248088: inhibitor of CACNA1G, CACNA1I, CACNA1H
CHEMBL393304: inhibitor of CACNA1G, CACNA1I, CACNA1H
CHEMBL115159: inhibitor of CACNA1G, CACNA1I, CACNA1H
CHEMBL114695: inhibitor of CACNA1G, CACNA1I, CACNA1H
CHEMBL215688: inhibitor of CACNA1G, CACNA1I, CACNA1H
GNF-PF-4599: inhibitor of CACNA1H
GNF-PF-1967: inhibitor of CACNA1H
flunarizine: drug s of CACNA1H; blocker of CACNA1H
NP-118809: inhibitor of CACNA2D1, CACNG1
amlodipine: drug s of CACNA2D1, CACNG1; blocker of CACNA2D1, CACNG1
CHEMBL204818: inhibitor of CACNA2D1, CACNG1
CHEMBL204478: inhibitor of CACNA2D1, CACNG1
CHEMBL204179: inhibitor of CACNA2D1, CACNG1
Lercanidipine: drug s of CACNA2D1, CACNG1; blocker of CACNA2D1, CACNG1
2-amino-2-(2,4-difluorophenyl)acetic Acid: inhibitor of CACNA2D1, CACNG1
2-amino-2-(2,3-difluorophenyl)acetic Acid: inhibitor of CACNA2D1, CACNG1
CHEMBL380507: inhibitor of CACNA2D1, CACNG1
S-benzyl-D-cysteine: inhibitor of CACNA2D1, CACNG1
CHEMBL382876: inhibitor of CACNA2D1, CACNG1
DL-PHENYLALANINE: inhibitor of CACNA2D1, CACNG1
3-Chloro-4-fluoro-DL-phenylglycine: inhibitor of CACNA2D1, CACNG1
CHEMBL203746: inhibitor of CACNA2D1, CACNG1
ATAGABALIN: inhibitor of CACNA2D1, CACNG1
diltiazem: drug s of CACNA2D1, CACNG1; blocker of CACNA2D1, CACNG1
CHEMBL381742: inhibitor of CACNA2D1, CACNG1
2-amino-2-(3-bromophenyl)acetic Acid: inhibitor of CACNA2D1, CACNG1
CHEMBL380506: inhibitor of CACNA2D1, CACNG1
CHEMBL204870: inhibitor of CACNA2D1, CACNG1
CHEMBL1081018: inhibitor of CACNA2D1, CACNG1
CHEMBL602385: inhibitor of CACNA2D1, CACNG1
CHEMBL205126: inhibitor of CACNA2D1, CACNG1
